SBF2-AS1
Homo sapiens, Enrichr library lncHUB lncRNA Co-Expression

Set type: genes whose expression correlates most with the named gene across public RNA-seq samples
Resource: https://amp.pharm.mssm.edu/lnchub/

Genes (100):
- ACAT1 (acetyl-CoA acetyltransferase 1)
- ACSS3 (acyl-CoA synthetase short chain family member 3)
- AMPD3 (adenosine monophosphate deaminase 3)
- AP5M1 (adaptor related protein complex 5 subunit mu 1)
- APOOL (apolipoprotein O like)
- ARHGAP18 (Rho GTPase activating protein 18)
- ARHGEF28 (Rho guanine nucleotide exchange factor 28)
- ARL6 (ARF like GTPase 6)
- ARSJ (arylsulfatase family member J)
- ATP10D (ATPase phospholipid transporting 10D (putative))
- ATP6AP2 (ATPase H+ transporting accessory protein 2)
- ATP6V0A4 (ATPase H+ transporting V0 subunit a4)
- ATP6V0D2 (ATPase H+ transporting V0 subunit d2)
- ATP6V1A (ATPase H+ transporting V1 subunit A)
- ATP6V1G3 (ATPase H+ transporting V1 subunit G3)
- AVPR1A (arginine vasopressin receptor 1A)
- BSND (barttin CLCNK type accessory subunit beta)
- C4orf36 (chromosome 4 open reading frame 36)
- CA12 (carbonic anhydrase 12)
- CDKL1 (cyclin dependent kinase like 1)
- CLCNKB (chloride voltage-gated channel Kb)
- CLDN8 (claudin 8)
- CLNK (cytokine dependent hematopoietic cell linker)
- CNTNAP5 (contactin associated protein family member 5)
- CUL5 (cullin 5)
- DLAT (dihydrolipoamide S-acetyltransferase)
- DMRT2 (doublesex and mab-3 related transcription factor 2)
- DNAJC24 (DnaJ heat shock protein family (Hsp40) member C24)
- DUSP15 (dual specificity phosphatase 15)
- ELOVL7 (ELOVL fatty acid elongase 7)
- EPS8 (EGFR pathway substrate 8, signaling adaptor)
- ERP27 (endoplasmic reticulum protein 27)
- FBXL17 (F-box and leucine rich repeat protein 17)
- FGF9 (fibroblast growth factor 9)
- FNIP2 (folliculin interacting protein 2)
- FOXI1 (forkhead box I1)
- FOXI2 (forkhead box I2)
- FXYD2 (FXYD domain containing ion transport regulator 2)
- FXYD6-FXYD2 (FXYD6-FXYD2 readthrough)
- GABARAPL1 (GABA type A receptor associated protein like 1)
- GCOM1 (GCOM1, MYZAP-POLR2M combined locus)
- GPAT3 (glycerol-3-phosphate acyltransferase 3)
- GPRC6A (G protein-coupled receptor class C group 6 member A)
- HEPACAM2 (HEPACAM family member 2)
- HSD11B2 (hydroxysteroid 11-beta dehydrogenase 2)
- KATNAL2 (katanin catalytic subunit A1 like 2)
- KIF13B (kinesin family member 13B)
- KIF21A (kinesin family member 21A)
- KLHL3 (kelch like family member 3)
- KRTAP5-8 (keratin associated protein 5-8)
- LIN7A (lin-7 cell polarity scaffold A)
- LOC107983987 (small integral membrane protein 34B)
- LRRC14B (leucine rich repeat containing 14B)
- MINDY2 (MINDY lysine 48 deubiquitinase 2)
- MOB1B (MOB kinase activator 1B)
- NCR3LG1 (natural killer cell cytotoxicity receptor 3 ligand 1)
- NNT (nicotinamide nucleotide transhydrogenase)
- NR3C2 (nuclear receptor subfamily 3 group C member 2)
- OGDH (oxoglutarate dehydrogenase)
- OGDHL (oxoglutarate dehydrogenase L)
- OXCT1 (3-oxoacid CoA-transferase 1)
- PACRG (parkin coregulated)
- PDE1C (phosphodiesterase 1C)
- PICALM (phosphatidylinositol binding clathrin assembly protein)
- PIK3C2A (phosphatidylinositol-4-phosphate 3-kinase catalytic subunit type 2 alpha)
- PLCG2 (phospholipase C gamma 2)
- PLEKHB2 (pleckstrin homology domain containing B2)
- PPARGC1A (PPARG coactivator 1 alpha)
- PRDM4 (PR/SET domain 4)
- PRKAG2 (protein kinase AMP-activated non-catalytic subunit gamma 2)
- PTGER3 (prostaglandin E receptor 3)
- PVALB (parvalbumin)
- PXK (PX domain containing serine/threonine kinase like)
- RAB40B (RAB40B, member RAS oncogene family)
- RCAN2 (regulator of calcineurin 2)
- RNF152 (ring finger protein 152)
- RRAGD (Ras related GTP binding D)
- SBF2 (SET binding factor 2)
- SCAMP1 (secretory carrier membrane protein 1)
- SCIN (scinderin)
- SETD3 (SET domain containing 3, actin N3(tau)-histidine methyltransferase)
- SLC16A7 (solute carrier family 16 member 7)
- SLC30A9 (solute carrier family 30 member 9)
- SLC4A1 (solute carrier family 4 member 1 (Diego blood group))
- SLC4A9 (solute carrier family 4 member 9)
- SMIM34 (small integral membrane protein 34)
- SNX13 (sorting nexin 13)
- SPIRE1 (spire type actin nucleation factor 1)
- STAP1 (signal transducing adaptor family member 1)
- STIM1 (stromal interaction molecule 1)
- SYNJ2BP (synaptojanin 2 binding protein)
- SYT10 (synaptotagmin 10)
- TBC1D1 (TBC1 domain family member 1)
- TBC1D14 (TBC1 domain family member 14)
- THSD7A (thrombospondin type 1 domain containing 7A)
- TMEM116 (transmembrane protein 116)
- TMEM184C (transmembrane protein 184C)
- TMEM213 (transmembrane protein 213)
- TMEM255A (transmembrane protein 255A)
- TMEM61 (transmembrane protein 61)
